# 45,X/46,XY mixed gonadal dysgenesis

Organism: Homo sapiens
Source: Orphanet rare diseases and associated genes

A rare disorder/difference of sex development (DSD) associated with a numerical sex chromosome abnormality resulting from Y-chromosome mosaicism and associated to abnormal gonadal development and features of Turner-Syndrome.

Associated genes (1):
- SRY (sex determining region Y): candidate gene tested, (not yet assessed) PMID:20699606

Identifier: ORPHA:1772
Parent terms: is a Y chromosome number anomaly syndrome; is a Sex chromosome difference of sex development; is a Gonadal dysgenesis of gynecological interest; is a Male infertility due to gonadal dysgenesis
